BRCA1-A complex
Macaca mulatta, Gene Ontology annotations

A protein complex that contains the BRCA1-BARD1 heterodimer, RAP80/UIMC1, BRCC3/BRCC36, BRE/BRCC45, FAM175A/CCDC98/Abraxas and MERIT40/NBA1, and specifically recognizes and binds K63-linked polyubiquitin chains present on histone H2A and H2AX at DNA damage sites.

Identifier: GO:0070531
Parent terms: is a nuclear protein-containing complex
Aspect: cellular component
Evidence codes: IBA biological aspect of ancestor; IEA electronic annotation

Genes annotated directly (7):
- ABRAXAS1 (abraxas 1, BRCA1 A complex subunit): part of, IEA
- BABAM1 (BRISC and BRCA1 A complex member 1): part of, IEA; IBA
- BABAM2 (BRISC and BRCA1 A complex member 2): part of, IEA; IBA
- BARD1 (BRCA1 associated RING domain 1): part of, IEA
- BRCA1 (BRCA1 DNA repair associated): part of, IBA; IEA
- BRCC3 (BRCA1/BRCA2-containing complex subunit 3): part of, IBA; IEA
- UIMC1 (ubiquitin interaction motif containing 1): part of, IEA; IBA
